ZNF395 (zinc finger protein 395)
Homo sapiens, ChEA3 tissue library, adipose

Content: genes co-expressed with the factor in samples of this tissue

Co-expressed genes (300):
NDRG1, CTDSP2, ECE1, ASXL1, PHF2, ZC3H4, GIGYF1, PDE4A, MLLT6, ABCD4, CBX7, GRK5, H6PD, SNX33, ADD1, BOC, C1RL, KHNYN, FGFR1, VAMP2, TBC1D2B, TNK1, STAT6, ZNF862, NFE2L1,
MAN2A2, PIGG, NUMA1, TBC1D17, HDAC7, LPIN3, MUM1, TBC1D9B, SNX1, CTSF, GNAZ, SUN1, SMARCC2, ACSS1, TSPAN9, HIP1, SLC1A7, TRIM56, MICAL3, MYO1C, PLD2, CSNK1D, FOXO4, THRB, TMEM132C,
CNOT12, MYO18A, SNRNP200, BRD3, BAZ2A, IKBKB, RXRA, MAML1, MAP3K14, GPRC5B, TTC7A, ABTB1, STAT5B, TMEM109, AMOTL2, PLSCR4, PTPRF, KANK2, RAPGEF1, PHLDB1, SAP30L, TNS2, TUBGCP6, CRAMP1, PTPN21,
TRARG1, SF3A1, NUCB1, RAB11FIP1, PRRC2B, CTDSP1, PNPLA7, KIF1C, SLC44A2, ZNF853, FYCO1, SETD1A, KAT8, GNL1, AFAP1L2, PATJ, GNAQ, TPPP, SUN2, ACIN1, PFKFB3, HLA-E, ASPNAT, CNNM3, RNF144A,
CRIM1, CALHM2, CTIF, RAB11FIP3, BBS1, LTB4R2, OTUD1, SDK1, CIZ1, CTTN, MON1B, PPL, SLC35E2B, ZFP36L2, ITPKB, JMJD7-PLA2G4B, ANKRD13D, DCHS1, FBXW4, EZH1, TBCD, SHROOM1, PXN, MPRIP, SF1,
LDAF1, SRSF4, USP7, DDX42, EXOC3, SEMA3B, SLC25A29, PACS1, EPHB4, MMRN2, KANSL3, LRP5, DLL4, RIN2, ADNP, REEP1, ARHGEF10, MLXIP, EPAS1, KIF26A, FBLN7, PTCH1, SYVN1, CRY2, ZNF496,
CHRD, TXNIP, ANXA11, TMEM63A, CASTOR3P, PEX5, GSE1, ARHGEF28, CDK9, STAG3L5P, RAPGEF3, WDTC1, CRTC1, SETD1B, CDC42BPB, NFATC1, TRAPPC9, PER1, LENG8, DIDO1, CCDC170, POLM, MYO15B, PML, ZNF783,
PBXIP1, CDK11B, ABCA3, POU6F1, KLHL36, NEURL1B, PLXND1, H1-0, SH3GLB2, PHYKPL, CPNE5, PLVAP, SH2B1, NPEPPS, PTPRQ, TNS1, SSBP3, OLFML1, FAM110D, TRPM4, KDR, RGL2, PLEKHG3, GDPD5, EEF2K,
ADAMTSL4, ZNF836, WASF2, PGM5, TMEM8B, ST6GAL1, RBM43, CALCOCO2, PRKAB1, NBEAL2, PLCG1, ARPIN, NPAS3, TRIM38, NXPH3, CTNND1, KLF11, TOB2, PAN3, TRPV1, ROBO3, TLN1, TRIP10, BCAM, P4HTM,
ARNT, PRCP, AKAP17A, SIDT2, MAU2, ARHGEF7, TPCN1, MAPK3, INO80E, PPP3R1, C1S, TBC1D25, SHE, PACS2, MAN2C1, HDAC9, SSH3, TGIF2, SMOC2, RASSF3, ARHGAP17, SIPA1L2, WNT11, PKN1, RP11-2C24.9,
ENGASE, EDA, LTBP4, SCARF1, AC255361.1, SLIT3, KCNA4, TNFRSF8, FRMD1, KREMEN1, SMG6, NOD1, B3GNT7, VWF, PRRT2, ULK1, NUB1, IGHMBP2, GPRASP1, GNA12, ZNF333, NOTCH4, SUSD6, NEK9, SLC12A7,
EPOR, PDGFB, TPCN2, PRPF6, SCTR, IQSEC1, ARRDC2, PRMT2, CYTH3, ENPP1, ZNF592, ABCA8, OTUD7B, FAXDC2, PKN3, CACHD1, KCNMB4, FMR1, SMAD3, ADRB1, MCM3AP, GPLD1, PLIN1, KDM3B, CCDC88C
